Relations of Homo sapiens FAM114A1 in curated interaction databases, through Pathway Commons

FAM114A1 interacts with AGTRAP (IntAct/BioGRID) [PMID 25416956]; AKT1S1 (BioGRID) [PMID 22863883]; CMTM5 (IntAct/BioGRID) [PMID 25416956, 32296183]; FAF1 (BioGRID) [PMID 22863883]; GDAP1 (IntAct/BioGRID) [PMID 32296183]; GFRA1 (BioGRID) [PMID 35831314]; HSPA4 (BioGRID) [PMID 22863883]; IHO1 (BioGRID) [PMID 33961781]; KIR2DL1 (BioGRID) [PMID 33961781]; MIRLET7A1 (BioGRID) [PMID 25457611]; N4BP1 (BioGRID) [PMID 22863883]; PPAT (BioGRID) [PMID 22863883]; RAB2A (IntAct/BioGRID) [PMID 25416956, 31515488, 32296183]; RAB2B (IntAct/BioGRID) [PMID 25416956, 32296183, 33961781]; RARS1 (BioGRID) [PMID 35831314]; RSU1 (BioGRID) [PMID 22863883]; SCHIP1 (IntAct) [PMID 20195357]; SEC24D (BioGRID) [PMID 22863883]; SNAPIN (IntAct/BioGRID) [PMID 23414517]; SPG21 (IntAct/BioGRID) [PMID 25416956, 31515488, 32296183]; TARS1 (BioGRID) [PMID 22863883]; THUMPD3 (BioGRID) [PMID 22863883]; TLN1 (BioGRID) [PMID 22863883]; TNFRSF10D (IntAct/BioGRID) [PMID 32296183]; TNS2 (IntAct/BioGRID) [PMID 25814554].
FAM114A1 interacts with TRIM67 (BioGRID) [PMID 36215168].